GO Biological Process 2026
Organism: Homo sapiens
Source: Enrichr
Each entry lists genes annotated to a Gene Ontology biological process.

'De Novo' AMP Biosynthetic Process (GO:0044208): ADSL, ADSS1, ADSS2, ATIC, GART, PAICS, PFAS
'De Novo' Pyrimidine Nucleobase Biosynthetic Process (GO:0006207): CAD, DHFR, DHODH, SHMT1, TYMS
1-phosphatidyl-1D-myo-inositol 4,5-Bisphosphate Biosynthetic Process (GO:1902635): PIP4K2A, PIP4K2B, PIP4K2C, PITPNC1, PITPNM2
10-Formyltetrahydrofolate Metabolic Process (GO:0009256): AASDHPPT, ALDH1L1, ALDH1L2, MTHFD1, MTHFD1L
5-Phosphoribose 1-Diphosphate Biosynthetic Process (GO:0006015): PRPS1, PRPS1L1, PRPS2, PRPSAP1, PRPSAP2
5-Phosphoribose 1-Diphosphate Metabolic Process (GO:0046391): PRPS1, PRPS1L1, PRPS2, PRPSAP1, PRPSAP2
5S Class rRNA Transcription by RNA Polymerase III (GO:0042791): GTF3C1, GTF3C2, GTF3C3, GTF3C4, GTF3C5, GTF3C6
Regulation of Corticotropin Secretion (GO:0051459): CRH, CRHBP, CRHR1, CRHR2, ECRG4, GHRL, UCN
ADP Transport (GO:0015866): SLC17A9, SLC25A23, SLC25A24, SLC25A25, SLC25A4, SLC25A41, SLC25A42, SLC25A5
ATP Export (GO:1904669): ANKH, CALHM1, CALHM2, CD47, CR1, SLC17A9
ATP Synthesis Coupled Electron Transport (GO:0042773): MT-CO2, NDUFA12, NDUFB6, NDUFS2, NDUFV1, NDUFV3
AV Node Cell Action Potential (GO:0086016): CACNA1C, CACNA1G, CACNB2, SCN10A, SCN4B, SCN5A, TRPM4
AV Node Cell to Bundle of His Cell Communication (GO:0086067): CACNA1G, CXADR, GJA5, GJC1, GJC3, GJD3, SCN5A
Medium-chain fatty-acyl-CoA Metabolic Process (GO:0036112): ACOT7, ACSM2A, HSD17B4, NUDT19, NUDT7, NUDT8
Actin Filament-Based Transport (GO:0099515): ACTN4, FNBP1L, MYO19, MYO5A, SUN2, SYNE2, WASL
Positive Regulation of Golgi to Plasma Membrane Protein Transport (GO:0042998): ACSL3, ANXA13, ATP2C1, CLN3, CNST, RACK1
Activation of Protein Kinase A Activity (GO:0034199): ADCY8, PRKAR1A, PRKAR1B, PRKAR2A, PRKAR2B
Activation of Protein Kinase B Activity (GO:0032148): DYNAP, FGF1, GAS6, IGF1, ITGB1BP1, MT3, NRG1, PPIA
Acute Inflammatory Response to Antigenic Stimulus (GO:0002438): CD6, ELANE, NPFF, ORM1, ORM2
Adenosine 5'-(Hexahydrogen Pentaphosphate) Catabolic Process (GO:1901911): NUDT10, NUDT11, NUDT3, NUDT4, NUDT4B
Adenosine Metabolic Process (GO:0046085): ACP3, ADA, ADA2, MAPDA, NT5C1A, NT5C1B
Adenosine to Inosine Editing (GO:0006382): ADAD1, ADAD2, ADAR, ADARB1, ADARB2, ADAT2
Adenosine Transport (GO:0032238): SLC28A2, SLC29A1, SLC29A2, SLC29A3, SLC29A4
Adenylate Cyclase-Activating Dopamine Receptor Signaling Pathway (GO:0007191): ADCY6, DRD1, DRD3, DRD5, GNAL, GNAS, GNB1, GNG2
Adenylate Cyclase-Activating Serotonin Receptor Signaling Pathway (GO:0007192): ADCY6, GNAS, HTR4, HTR6, HTR7
Adenylate Cyclase-Inhibiting Adrenergic Receptor Signaling Pathway (GO:0071881): ADRA2A, ADRA2B, ADRA2C, ADRB2, ADRB3
Adherens Junction Maintenance (GO:0034334): AFDN, CAMSAP3, FERMT2, INAVA, KIFC3, MTSS1, PLEKHA7, TJP1
Adult Feeding Behavior (GO:0008343): AGRP, BRS3, CARTPT, GHRL, GHSR, LEP, NPY
Aggresome Assembly (GO:0070842): BAG3, HDAC6, PRKN, TRIM37, UBD
Alcohol Metabolic Process (GO:0006066): ADH1A, ADH4, ALDH2, ALDH3B1, ALDH3B2, DHRS4
Aldehyde Biosynthetic Process (GO:0046184): CACNA1H, CYP11B1, CYP11B2, KDM3A, PNPO, TKT, TPI1
Protein Polyufmylation (GO:1990564): DDRGK1, UBA5, UFC1, UFL1, UFM1
Regulation of Ryanodine-Sensitive Calcium-Release Channel Activity (GO:0060314): CALM1, CALM2, CAMK2D, FKBP1B, SELENON
Alpha-amino Acid Catabolic Process (GO:1901606): AMT, ASS1, DAO, DDO, GLDC
Negative Regulation of Mitochondrial Depolarization (GO:0051902): ALB, BCL2, FZD9, IFI6, SRC
Alpha-ketoglutarate Transport (GO:0015742): SLC13A2, SLC13A5, SLC22A6, SLC22A7, SLC25A21
Amacrine Cell Differentiation (GO:0035881): FOXN4, NEUROD1, NEUROD4, PTF1A, RORB
Amino Sugar Catabolic Process (GO:0046348): ALDH1A1, AMDHD2, GNPDA1, GNPDA2, NAGK, NPL, RENBP
Amino-acid Betaine Metabolic Process (GO:0006577): BHMT, BHMT2, CPT1A, CPT1B, CPT1C, CPT2, CROT
Aminoglycan Metabolic Process (GO:0006022): CHIA, CHST9, CLN6, GAL3ST3, HEXA, HEXB
